233 min post first-cleavage Ce
Caenorhabditis elegans, WormBase development annotations

The time period encompassing the 233rd minute post first cleavage at 20 Centigrade with respect to Sulston's lineage tree.

Identifier: WBls:0000344
Parent terms: is a occurrent; is a C. elegans life stage occurring during gastrulation; part of gastrulating embryo Ce

Genes expressed at this stage: WBPaper00040986 (103):
- alr-1 (Homeobox ARX homolog alr-1)
- attf-2 (AT hook Transcription Factor family)
- attf-4 (AT hook-containing protein attf-4)
- B0310.2 (C2H2-type domain-containing protein;Putative zinc finger protein B0310.2)
- C25D7.10 (TPT domain-containing protein)
- C50F7.5 (Basic proline-rich protein)
- cdc-5L (Cell division cycle 5-like protein)
- ceh-16 (Homeobox protein engrailed-like ceh-16)
- ceh-21 (Homeobox protein ceh-21)
- ceh-32 (Homeobox protein ceh-32)
- ceh-36 (Homeobox protein ceh-36)
- ceh-41 (Homeobox domain-containing protein)
- ceh-43 (Homeobox domain-containing protein;Homeobox protein ceh-43)
- ceh-6 (Homeobox protein ceh-6)
- cep-1 (Transcription factor cep-1)
- cnd-1 (Neurogenic differentiation factor 1)
- cwn-1 (Protein Wnt-1)
- dhhc-10 (Palmitoyltransferase)
- die-1 (C2H2-type domain-containing protein)
- dmd-4 (Doublesex- and mab-3-related transcription factor dmd-4)
- dpl-1 (Transcription factor dpl-1)
- dpy-31 (Zinc metalloproteinase dpy-31)
- dsl-1 (Delta-like protein dsl-1)
- eef-1A.1 (Elongation factor 1-alpha)
- egl-27 (Egg-laying defective protein 27;GATA-type domain-containing protein)
- egl-5 (Homeobox protein egl-5)
- elt-1 (GATA-type domain-containing protein;Transcription factor elt-1)
- elt-2 (Transcription factor elt-2)
- elt-6 (Transcription factor elt-6)
- eor-1 (C2H2-type domain-containing protein;Zinc finger protein)
- F16B12.6 (DUF7747 domain-containing protein)
- F21D5.9 (C2H2-type domain-containing protein)
- fkh-4 (Forkhead box protein fkh-4)
- gadr-1 (pseudo)
- ges-1 (Gut esterase 1)
- glp-1 (glp-1/Notch intracellular domain)
- his-72 (Histone H3.3 type 2)
- hlh-1 (Myoblast determination protein 1 homolog)
- hlh-16 (BHLH domain-containing protein)
- hlh-26 (Helix-loop-helix protein 26)
- hlh-3 (Helix-loop-helix protein 3)
- hmg-1.2 (High mobility group protein 1.2)
- hnd-1 (Hand transcription factor 1)
- isw-1 (Chromatin-remodeling complex ATPase chain isw-1)
- lgmn-1 (legumain)
- lin-1 (ETS domain-containing protein)
- lin-11 (Protein lin-11)
- lin-13 (Zinc finger protein lin-13)
- lin-26 (Transcription factor lin-26)
- lin-32 (Protein lin-32)
- lir-2 (C2H2-type domain-containing protein)
- lsy-27 (Zinc finger protein lsy-27)
- mab-5 (Homeobox protein mab-5)
- madf-10 (MADF domain-containing protein)
- mel-28 (Protein mel-28)
- mep-1 (MOG interacting and ectopic P-granules protein 1)
- mir-57 (ncRNA)
- mml-1 (BHLH domain-containing protein;Protein WBSCR14 homolog)
- mnm-2 (Zinc finger protein mnm-2)
- moe-3 (CCCH-type zinc finger protein moe-3)
- myrf-2 (Myelin regulatory factor homolog 2, N-terminal)
- nfyb-1 (Nuclear transcription factor Y subunit nfyb-1)
- nhr-171 (Nuclear receptor domain-containing protein)
- nhr-2 (Nuclear hormone receptor family member nhr-2)
- nhr-23 (Nuclear hormone receptor family member nhr-23)
- nhr-25 (Nuclear hormone receptor family member nhr-25)
- nhr-49 (NR LBD domain-containing protein;Nuclear hormone receptor family member nhr-49)
- nhr-57 (Nuclear hormone receptor family member nhr-57)
- nhr-67 (Nuclear hormone receptor family member nhr-67)
- nhr-68 (NR LBD domain-containing protein;Nuclear hormone receptor family member nhr-68)
- nhr-69 (Nuclear hormone receptor family member nhr-69)
- nhr-79 (Nuclear hormone receptor family member nhr-79;Nuclear receptor domain-containing protein)
- nob-1 (Homeobox protein nob-1)
- pal-1 (Homeobox protein pal-1)
- pbrm-1 (Bromo domain-containing protein;HMG box domain-containing protein)
- pgp-2 (ABC-type xenobiotic transporter)
- pgp-3 (Multidrug resistance protein pgp-3)
- pha-4 (Defective pharyngeal development protein 4)
- pros-1 (Homeobox protein prospero homolog 1)
- R144.3 (C2H2-type domain-containing protein)
- rad-54.L2 (Helicase ARIP4;Helicase ATP-binding domain-containing protein)
- rbm-26 (C3H1-type domain-containing protein;RRM domain-containing protein)
- ref-1 (Regulator of fusion ref-1)
- ref-2 (Zinc finger transcription factor ref-2)
- saeg-2 (Suppressor of activated egl-4 protein 2)
- sdz-28 (BTB domain-containing protein)
- sdz-38 (C2H2-type domain-containing protein)
- sma-9 (Transcription factor sma-9)
- sup-37 (C2H2-type domain-containing protein)
- swsn-7 (ARID domain-containing protein;SWI/SNF chromatin remodeling complex subunit swsn-7)
- T22C8.3 (C2H2-type domain-containing protein)
- tbx-11 (Putative T-box protein 11)
- tbx-35 (T-box transcription factor tbx-35)
- tbx-37 (T-box protein 37)
- tbx-38 (T-box protein 38)
- tbx-8 (T-box transcription factor tbx-8)
- tbx-9 (T-box transcription factor tbx-9)
- tlp-1 (Zinc finger protein tlp-1)
- tps-2 (Alpha,alpha-trehalose-phosphate synthase;Trehalose-6-phosphate phosphatase C-terminal domain-containing protein)
- unc-130 (Forkhead box protein unc-130)
- vab-7 (Homeobox protein vab-7)
- zip-8 (bZIP transcription factor 8)
- zip-9 (BZIP domain-containing protein)
